Gene list: MEDNIK syndrome ORPHA:171851
Species: Homo sapiens
Database: Enrichr library Orphanet Augmented 2021
Set type: genes associated with a disease
Resource: http://www.orphadata.org/

Genes (102):
ABHD12, LRFN4, HSPBP1, PES1, SLC4A2, AAMP, ISOC2, KHSRP, CLUH, AP2S1, PTPA, NELFB, AP1B1, SLC25A10, RNF40, CFL1, HGH1, LMNB2, LRRC59, AHCY, PSMD3, DOHH, TELO2, THOP1, EIF5A,
MRPS34, SLC33A2, SH3GL1, PPP2R1A, ADRM1, DDX54, GPS1, UNC45A, ATAD3A, SGTA, DPP3, RAB1B, NOC2L, NACC1, PAQR4, AP2M1, FBXW9, MRPL12, U2AF2, LONP1, TBC1D9B, PRKCSH, ZNF205, ZNF768, KLF16,
ZNF598, HRAS, UBE2M, AP1S1, SCAF1, GNB2, DYNC2I2, GIPC1, RBM42, SCRIB, SDF4, VARS1, GPAA1, SLC25A22, ARHGDIA, LRRC45, MGAT4B, FBXL19, SLC25A1, ARF3, TRIM28, RABL6, PEX10, RECQL4, PTGES2,
RANGAP1, CENPB, SCYL1, RPUSD1, FARSA, YKT6, GANAB, NCLN, BOP1, PRPF19, CORO1B, AP3D1, CDC37, USP5, TRAF7, TPRN, CHMP1A, RPS6KA4, TUFM, SLC27A4, UBA1, GFER, SLC52A2, GTF2F1, ZNF282,
ACOT7, TTLL12
